Set: gaba
Species: Homo sapiens
Database: Harmonizome dataset GeneRIF Biological Term Annotations
Set type: biological term
Association: gene-biological term associations from literature-supported statements describing functions of genes
Measurement: association by literature curation

Genes (49):
GABRP GABRA5 GABRA3 ADORA1 COMT GABRA1 GABRG2 GABBR2 GABRA2 SLC6A11 SIRT1 SLC6A1 GABRB3 GABRQ IFITM1 GABRR1 GAD1 ABAT GABARAP ABCC11 ALDH5A1 TRH ALDH7A1 PHF1 GAD2
ADORA2A GABRB2 SST BDNF SLC12A5 SLC6A12 CNR1 EGFR JAK2 DISC1 CALCA GLS GABRB1 GABRA4 PROM1 GABRE STAT3 RLN3 DBI GABRA6 GABBR1 ERBB4 GPHN SLC32A1
